Transcription factor: Tcf12 (transcription factor 12) (part 4 of 8)
Species: Mus musculus
Database: UniBind robust binding sites
Method: ChIP-seq peaks with a well-placed motif match, within 1000 bases of a transcription start site; from most of the collection's experiments

Genes with a site, most supported first, continued:
ENSMUSG00000105756, Camkk1, 4732414G09Rik, Rap1gap2, Srr, Smg6, Mir132, Mir212, Ovca2, Tlcd2, Prpf8, Pitpna, Liat1, Gosr1, Abhd15, Nufip2, Sez6, Dhrs13, Dhrs13os, Rab34, Slc46a1, Ift20, Tnfaip1, Nos2, Rab11fip4,
Gm25867, Suz12, Rhot1, Myo1d, Asic2, Tmem132e, Nle1, Rasl10b, Taf15, Heatr6, ENSMUSG00000085235, Tada2a, Aatf, Dhrs11, 4930502E09Rik, Usp32, Bcas3, Tbx2, ENSMUSG00000069785, ENSMUSG00000088091, Gm22387, Prr11, Rad51c, Tex14, ENSMUSG00000095969,
ENSMUSG00000084796, Srsf1, Gm11508, Gm15893, Nog, Tmem100, Tom1l1, Utp18, Mbtd1, Nme2, Mrpl27, Eme1, Sgca, Samd14, Pdk2, Dlx4os, Dlx4, Nxph3, ENSMUSG00000084856, Mir3063, Gm37179, Ttll6, Hoxb6, Skap1, ENSMUSG00000075586,
Cbx1, ENSMUSG00000087117, Pnpo, Sp6, Socs7, Mir6927, Arl5c, Stard3, 1700003D09Rik, Mien1, Ikzf3, Zpbp2, Rapgefl1, A830036E02Rik, Krtap1-5, Krtap4-1, Krtap4-23, Krtap4-21, Krtap4-20, Krtap4-13, Krtap9-1, Krtap9-22, Gm11566, Eif1, Jup,
Dnajc7, Atp6v0a1, Ramp2, Becn1, Mir6929, Rundc1, Gm27029, Ptges3l, Nbr1, Brca1, Arl4d, Dhx8, Hdac5, Mir8101, Bloodlinc, Fzd2, Gjc1, Eftud2, Dnaaf19, Kif18b, 2410004I01Rik, Nmt1, Map3k14, ENSMUSG00000078635, Arhgap27,
Mapt, ENSMUSG00000106014, Myl4, Gm11639, Mettl2, Mrc2, LOC115487808, Cyb561, Gm9910, Map3k3, Tex2, Gm11716, Cacng1, Cacng5, Cep112, Amz2, ENSMUSG00000087259, Mtnap1, Sdk2, Rpl38, Gprc5c, Rab37, Kctd2, Atp5pd, ENSMUSG00000085651,
Mif4gd, H3f3b, Mrpl38, Exoc7, Foxj1, Qrich2, Cygb, St6galnac2, ENSMUSG00000054418, Tnrc6c, Tmc6, Gm11724, Usp36, Timp2, Cant1, Rbfox3, Cbx2, Cbx4, Gm11752, Eif4a3, Gm11766, Aatk, Tepsin, Mcrip1, P4hb,
Alyref, Anapc11, Sirt7, Mir6936, Mafg, Notum, Aspscr1, Rac3, Dcxr, Tex19.2, Tex19.1, Ogfod3, Hexd, Foxk2, Fn3krp, Zfp750, Wdcp, Mfsd2b, 5033421B08Rik, Pum2, Matn3, Wdr35, ENSMUSG00000103287, Smc6, Gen1,
ENSMUSG00000097627, Mycn, Gm35208, Ddx1, Ntsr2, ENSMUSG00000113093, Gm47385, Grhl1, Cys1, ENSMUSG00000113669, Gm47713, Rsad2, Eipr1, Sntg2, Tmem18, Sh3yl1, Acp1, Bcap29, Hbp1, Efcab10, Atxn7l1os2, Twist1, Snx13, Ahr, Gm48236,
Lsmem1, Nrcam, G2e3, Scfd1, ENSMUSG00000096214, ENSMUSG00000096206, ENSMUSG00000112348, Insm2, Sfta3, Nkx2-9, Mipol1, Prps1l3, Clec14a, Mis18bp1, Mdga2, Mgat2, Rpl36al, Pole2, Gm47545, Klhdc2, 5830428M24Rik, Sos2, Tomm20l, Timm9, 2700049A03Rik,
Lrrc9, Gm26709, Gm48653, Ppp2r5e, Ppp1r36, ENSMUSG00000073000, Sptb, Gpx2, Gphn, Gm48226, Pals1, Atp6v1d, Eif2s1, Plek2, Pigh, Arg2, 1700052I22Rik, Srsf5, ENSMUSG00000112880, S2bpcox16, Synj2bp, Gm17191, ENSMUSG00000091947, Ttc9, ENSMUSG00000102029,
Dcaf4, Psen1, Numb, Gm47748, Acot3, Dnal1, Fam161b, Coq6, Aldh6a1, Lin52, Vrtn, Mlh3, Zc2hc1c, Tmed10, Gpatch2l, Cipc, Ahsa1, Vipas39, ENSMUSG00000106561, Snw1, Tshr, Flrt2, Galc, Gm47439, 3300002A11Rik,
Gm47139, Gm48296, Slc24a4, Lgmn, Itpk1, Prima1, Gm45777, Serpina3i, Cyp46a1, Dlk1, Dync1h1, Gm35558, Zfp839, Gm48405, Lbhd2, Klc1, Ppp1r13b, Tmem179, Mir6939, Zbtb42, Cep170b, Gm47474, Brf1, 9230104M06Rik, ENSMUSG00000104729,
Ighj4, Zfp386, Cdca7l, Itgb8, Gm18032, Tasor2, ENSMUSG00000086265, Akr1e1, ENSMUSG00000094772, ENSMUSG00000053499, ENSMUSG00000113241, Mtr, Actn2, Lgals8, Gm47882, Gm18856, Tbce, Gm30893, Psma2, Mrpl32, Gli3, Mplkip, Sugct, Cdk13, Vps41,
Zscan12, Nkapl, Gm11309, Gm11314, Btn1a1, H4c8, Gm11335, H3c7, H3c3, H4c2, ENSMUSG00000075029, H3c1, H1f1, Acot13, Tdp2, ENSMUSG00000113216, 2610307P16Rik, Sox4, Mboat1, Hus1b, Foxc1, Gmds, ENSMUSG00000113965, Serpinb1a, Serpinb9b,
Ripk1, Bphl, Tubb2a, Pxdc1, Gm15908, ENSMUSG00000113170, ENSMUSG00000114708, Gm47730, Ssr1, Riok1, Cage1, Bmp6, Slc35b3, ENSMUSG00000096932, ENSMUSG00000114662, Mak, Sycp2l, Elovl2, Tbc1d7, Ranbp9, Gm33489, Gm47781, ENSMUSG00000113492, Dtnbp1, Mylip,
5033430I15Rik, Cap2, ENSMUSG00000114752, Nup153, Tpmt, Kdm1b, Rnf144b, Id4, A330033J07Rik, Ptpdc1, Phf2, ENSMUSG00000086889, Fam120a, ENSMUSG00000091383, ENSMUSG00000106200, S1pr3, Gm32834, Syk, Auh, Drd1, Thoc3, 4833439L19Rik, Gprin1, Sncb, Tspan17,
Fgfr4, Lman2, Grk6, Dbn1, ENSMUSG00000114229, Slc25a48, Fbxl21, ENSMUSG00000098328, ENSMUSG00000098614, ENSMUSG00000098732, Smim32, Spock1, Hnrnpa0, 1700066J03Rik, Ubqln1, Kif27, ENSMUSG00000021557, ENSMUSG00000114526, Golm1, Gm48795, Fbp2, Fbp1, Fancc, ENSMUSG00000102282, 1700024I08Rik,
Ercc6l2, Uqcrb, Ramacl, Ptdss1, Mterf3, Zfp708, Zfp455, Zfp458, Zfp457, Gm17039, Gm28044, Zfp953, Zfp738, Gm26018, Adamts16, ENSMUSG00000114038, Gm48000, Gm46430, Erap1, Glrx, ENSMUSG00000081816, ENSMUSG00000114554, Mef2c, Gm8447, Rasa1,
Hapln1, Vcan, Tmem167, Xrcc4, Atg10, Zcchc9, Thbs4, Wdr41, Gm22661, Gm48730, Gcnt4, Hexb, Gm37425, Gm47158, Smn1, Rad17, ENSMUSG00000052293, ENSMUSG00000078941, Gm54655, Erbin, Smim15, Ankrd55, ENSMUSG00000114656, Plpp1, Mcidas,
Cdc20b, Mir449c, Gpx8, Fst, Gm47040, Hcn1, Fgf10, 4833420G17Rik, Gm2897, ENSMUSG00000091563, Gm3164, Gm3264, ENSMUSG00000094634, Gm16741, Gm8396, Flnb, Rpp14, Pdhb, ENSMUSG00000089785, Ptprg, Gm48600, Gm47794, Rarb, Gm48162, Kcnk5,
Ecd, Fam149b, Ndst2, Kat6b, Dusp13b, Gm23502, Vdac2, Zfp503, C130012C08Rik, Gm26660, Zcchc24, Tasor, Wnt5a, Selenok, Cacna1d, Rft1, Nt5dc2, Ercc6, Gdf10, Npy4r, Gm49024, Gm49032, Ccser2, Lrit1, Gm2791,
Gm49080, ENSMUSG00000115354, Ptger2, Gm49364, Psmc6, ENSMUSG00000115209, Fermt2, ENSMUSG00000115702, Cnih1, Gm48933, Mir378c, Fbxo34, Osgep, Apex1, Rnase6, Ndrg2, Supt16, ENSMUSG00000097533, Trav12-1, Trav4-3, Prmt5, Ajuba, 1700123O20Rik, Pabpn1, Fitm1,
Gm15932, Tm9sf1, Gm49747, Tinf2, Gm49067, Sdr39u1, Mphosph8, Btf3-ps18, Pspc1, 2410022M11Rik, Gja3, Gjb2, Gm8971, Cryl1, Micu2, ENSMUSG00000097303, Mipep, Mipepos, Gm26969, Rnaseh2b, Wdfy2, Mir8098, Sox7, Mir3078, Kif13b,
Esco2, Adam2, Ephx2, Trim35, 1700001G11Rik, Ebf2, ENSMUSG00000093744, Dock5, Nkx2-6, ENSMUSG00000092499, Ccar2, Bmp1, Lgi3, Reep4, Fgf17, Rcbtb2, Esd, ENSMUSG00000115002, Zc3h13, Tnfsf11, Vwa8, Naa16, Kbtbd6, Pcdh8, Diaph3,
Klhl1, Bora, Mzt1, Pibf1, Dis3, Klf5, ENSMUSG00000114980, Ndfip2, 4930449E01Rik, Spry2, Mir17hg, Sox21, Sox21os1, Dnajc3, ENSMUSG00000115146, Ubac2, ENSMUSG00000102112, Gm5089, Selenop, Ghr, Rimoc1, Gm2093, Prkaa1, Lifr, Egflam,
Gm16029, Gdnf, Slc1a3, Ranbp3l, Dnajc21, 4930556M19Rik, Adamts12, Gm5144, Sub1, Golph3, 1810049J17Rik, Pdzd2, Basp1, Gm5468, Myo10, Otulin, ENSMUSG00000115641, Trio, Dap, Ankrd33b, Marchf6, Sema5a, Snhg18, Mtdh, Matn2,
Erich5, Rida, Pop1, Nipal2, Osr2, Spag1, Rrm2b, ENSMUSG00000115249, ENSMUSG00000115009, Atp6v1c1, Gm49097, Fzd6, ENSMUSG00000097875, Cthrc1, Lrp12, Angpt1, Tmem74, Eny2, Nudcd1, Pkhd1l1, Kcnv1, Utp23, Aard, Mal2, Ccn3,
Dscc1, Zhx2, Tbc1d31, Rnf139, Gm49356, Washc5, Nsmce2, Asap1, Gm49241, Chrac1, Ago2, ENSMUSG00000100880, ENSMUSG00000101132, Gm37042, Gm9568, Eef1d, Tigd5, Gfus, ENSMUSG00000116120, Nrbp2, ENSMUSG00000088128, Oplah, Cyc1, Hsf1, Bop1,
Adck5, Cpsf1, Lrrc14, Recql4, Lrrc24, Zfp251, 1110038F14Rik, Mb, ENSMUSG00000116298, Gm22107, C1qtnf6, Sstr3, Rac2, Elfn2, Eif3l, Polr2f, 1700088E04Rik, Gm10863, Maff, Mir1943, Csnk1e, Gm49520, Josd1, Npcd, Atf4,
Cacna1i, Grap2, Slc25a17, Gm49476, Polr3h, Mei1, Ndufa6, Gm20324, Tcf20, Nfam1, Cyb5r3, Scube1, ENSMUSG00000116072, ENSMUSG00000115925, Nup50, Gm6847, Siral2, Ribc2, Smc1b, AU022754, Cdpf1, Trmu, Gm49548, Panx2, Trabd,
1810021B22Rik, Mapk12, Ppp6r2, Cimap1b, Cpt1b, Chkb, ENSMUSG00000079242, Gm44502, Mapk8ip2, Syt10, Mir7648, Cpne8, Kif21a, Cntn1, Pdzrn4, ENSMUSG00000097643, Gm17546, Arid2, Scaf11, Gm41392, Slc38a4, Pced1b, Rpap3, Endou, Slc48a1,
Ccdc184, Snora2b, Drc2, ENSMUSG00000097414, Gm49437, ENSMUSG00000116506, Tuba1a, Gm49450, Gm49458, Gm25999, Racgap1, Cox14, Gm49494, Gm20564, Letmd1, ENSMUSG00000097827, 1110013H19Rik, Dazap2, ENSMUSG00000097093, Bin2, Galnt6, Slc4a8, Scn8a, Atg101, Mir1941,
Krt79, Krt8, Krt18, Eif4b, Csad, Rarg, Aaas, Gm36246, Amhr2, Gm24128, Tarbp2, ENSMUSG00000052414, Atf7, Hoxc13, Mir196a-2, ENSMUSG00000102297, Copz1, Pde1b, Zfp174, Srl, Tfap4, Ubald1, ENSMUSG00000087168, Tmem114, Litaf,
ENSMUSG00000115911, Txndc11, Gm15897, Cpped1, Ntan1, ENSMUSG00000099314, Gm15868, Spidr, Yars2, Ppil2, 2610318N02Rik, Mir301b, Ccdc116, Ydjc, Ube2l3, Hic2, Gm49573, Snap29, Pi4ka, Aifm3, Smpd4, Scarf2, Slc25a1, Rtn4r, Gp1bb,
Cdc45, Ufd1, Map6d1, ENSMUSG00000116913, Ap2m1, Abcf3, Gm15760, Fam131a, Thpo, Ephb3, Ehhadh, Map3k13, 1300002E11Rik, Dnajb11, Tbccd1, Il1rap, Gmnc, 4632428C04Rik, ENSMUSG00000097621, Gm49645, Lrrc15, Tmem44, Lsg1, Bdh1, Gm15743,
Dlg1, Ncbp2, Ncbp2as2, Pigx, Cep19, Rnf168, Gm26769, Lrch3, Iqcg, Rpl35a, Snx4, Kalrn, Polq, Lrrc58, Gpr156, Adprh, ENSMUSG00000097576, B4galt4, Mir6540, Drd3, Ccdc191, Qtrt2, Gm8670, Cip2a, Dzip3,
Cd47, 1700116B05Rik, Cep97, Rpl24, Gm28037, Tbc1d23, Filip1l, Dcbld2, ENSMUSG00000086827, Cldnd1, Epha3, Nrip1, E330011O21Rik, Btg3, Chodl, Mir155hg, Gabpa, Atp5pf, Adamts1, Bach1, Hunk, Olig1, Il10rb, Mir6367, Ifngr2,
Donson, Gm10785, Smim11, ENSMUSG00000051297, Setd4, Morc3, ENSMUSG00000116927, Gm48979, Kcnj6, Erg, Sh3bgr, B3galt5, Prdm15, Zbtb21, B230307C23Rik, ENSMUSG00000097874, Tfb1m, 1700102H20Rik, Gm41517, Snx9, Dynlt1b, Dynlt1f, Ezr, Prr18, Agpat4,
Gm49959, Pnldc1, Sod2, Smoc2, ENSMUSG00000116940, Zfp983, ENSMUSG00000117070, Zfp943, Zfp942, Zscan10, Bicdl2, Tnfrsf12a, Gm53023, Kremen2, Prss33, Prss22, Pdpk1, Amdhd2, Tedc2, Npw, Noxo1, Gfer, Hs3st6, Meiob, Spsb3,
Nubp2, Uqcc4, Mir3547, ENSMUSG00000117741, Fbxl16, Pigq, Prr35, D630044L22Rik, Decr2, Rgs11, Kifc5b, Syngap1, Itpr3, Lemd2, Gm49793, Rpl10a, Gm49889, Tead3, Slc26a8, Kctd20, ENSMUSG00000117080, Stk38, Cpne5, Tbc1d22b, Tmem217,
Gm28052, Cmtr1, Ccdc167, ENSMUSG00000117434, Mdga1, Gm50244, Gm50242, Umodl1, Slc37a1, ENSMUSG00000118295, Ndufv3, Gm50455, Gm49999, Hsf2bp, Pdxk-ps, ENSMUSG00000097305, Akap8, Akap8l, Wiz, ENSMUSG00000084600, Cyp4f17, Gm50051, Zfp870, Angptl4, Rgl2,
B3galt4, Ring1, Mir219a-1, Gm26940, Mir219c, H2-DMa, Notch4, Rnf5, Agpat1, Ppt2, Gm20460, Neu1, Hspa1b, Sapcd1, Mpig6b, Ly6g6c, Csnk2b, Gpank1, Mir6973a, Lta, Mir6974, H2-Q1, ENSMUSG00000079505, H2-Q5, Psors1c2,
Gm20530, Gm20391, Gm20546, Gm4252, 2410137M14Rik, H2-M5, Cenpq, Mmut, Ptchd4, Tnfrsf21, Slc25a27, Cyp39a1, Enpp5, Cdc5l, B230354K17Rik, Spats1, Tmem151b, 1600014C23Rik, Gm41584, ENSMUSG00000117287, Dlk2, Slc22a7, Ttbk1, Pex39, Mrps10,
Tomm6, Mdfi, Treml2, Gm49893, Daam2, Rftn1, ENSMUSG00000103753, Kcnh8, Gm27217, Kat2b, Sgo1, Pot1b, Ubxn6, Plin5, Sema6b, Tnfaip8l1, Kdm4b, Znrf4, Tincr, Micos13, Slc25a23, Cd70, Man2a1, Tmem232, Washc1,
Lama1, L3mbtl4, Tmem200c, Gm38593, Epb41l3, ENSMUSG00000073374, Akain1, ENSMUSG00000096988, ENSMUSG00000117053, Dlgap1, Myl12b, Myl12a, Gm49909, Ndc80, Mettl4-ps1, Lclat1, Gm26124, Crim1, ENSMUSG00000117648, Heatr5b, Gpatch11, Cyp1b1, Gm49984, Atl2, Thumpd2,
Gm19689, Pkdcc, Rpl21-ps7, Eml4, Kcng3, ENSMUSG00000117393, Thada, ENSMUSG00000099332, Six2, ENSMUSG00000117628, Calm2, Kcnk12, Fbxo11, 1700116H05Rik, Ppp1r21, Gm20939, Map3k8, 4833419F23Rik, Gm50096, Mtpap, Jcad, Mkx, ENSMUSG00000117356, Mpp7, Gm18763,
Fzd8, Usp14, Greb1l, Mir1901, Gm50063, Ss18, Taf4b, B4galt6, Zfp24, Tpgs2, AW554918, Iws1, ENSMUSG00000117650, Gm24432, Srp19, Reep5, Brd8, Kif20a, Egr1, Ctnna1, Spata24, Gm50318, Psd2, Sra1, Zmat2,
Gm38097, Taf7, Pcdhgb5, Pcdhga12, Pcdhgc3, Arap3, Pcdh1, Pou4f3, Eif3j2, ENSMUSG00000093208, Dcp2, Tmed7, Eif1a, Commd10, ENSMUSG00000117588, ENSMUSG00000093158, Gm49975, Sema6a, Gm5095, Gm4146, Hsd17b4, Snx2, Prdm6, Csnk1g3, Phax,
Aldh7a1, Ctxn3, Isoc1, Mir7220, Slc6a7, Hmgxb3, Slc26a2, ENSMUSG00000093026, Mir378a, Mir145a, ENSMUSG00000102778, Adrb2, Gm9949, Fbxo38, Spink10, Prdx1-ps, Onecut2, Atp8b1, Oacyl, Sec11c, Ccbe1, Gm15958, Chmp1b, Gm50169, Seh1l,
Gm26910, ENSMUSG00000117891, Ccdc68, Mex3c, Gm9925, Cxxc1, Acaa2, ENSMUSG00000088689, Gm23119, Skor2, Katnal2, Pias2, Ark2c, Atp5f1a, F830208F22Rik, Slc14a1, Pard6g, Adnp2, Naa12, Txnl4a, Slc66a2, D330025C20Rik, Kcng2, Sall3, Zfp236,
Ptgr3, Cndp2, Cyb5a, Cbln2, Ppp6r3, Lrp5, 1810055G02Rik, Gm36608, Aldh3b2, Cabp2, Cdk2ap2, Tmem134, Carns1, Ssh3, Syt12, Rbm4b, Rbm4, Ccs, Ccdc87, Peli3, LOC132660285, Tmem151a, Rab1b, Gal3st3, ENSMUSG00000118263,
Eif1ad, Banf1, Sart1, ENSMUSG00000117959, Ctsw, Fam89b, Znrd2, Gm50387, ENSMUSG00000098865, Neat1, ENSMUSG00000098986, ENSMUSG00000043488, Frmd8, Slc22a20, Arl2, Atg2a, Men1, Sf1, Mir5046, Gm53015, Nudt22, Trpt1, Gm54798, Otub1, Cox8a,
Mir6991, Atl3, Plaat5, ENSMUSG00000118280, Gm25855, Gm25894, ENSMUSG00000108414, Tmem179b, Polr2g, Zbtb3, Ubxn1, Gm6252, Gm50321, Fth1, Fads3, Fads1, Syt7, Sdhaf2, Cpsf7, Tmem216, Ddb1, Tkfc, Slc15a3, Ms4a4d, Osbp,
Fam111a, ENSMUSG00000118126, Gcnt1, Ptar1, ENSMUSG00000096796, Pip5k1bos, Pabir1, Pip5k1b, ENSMUSG00000117979, Dmrt1, 2610016A17Rik, Gm50101, Rfx3, Rcl1, Rln1, Ranbp6, Lipo3, ENSMUSG00000118513, Stambpl1, Acta2, Lipa, Kif20b, Rpp30, Hectd2, A330032B11Rik,
Myof, ENSMUSG00000069554, Fra10ac1, Plce1, Noc3l, Tbc1d12, Gm27042, ENSMUSG00000097740, Tll2, Tm9sf3, Morn4, Loxl4, Gm24400, Bloc1s2, ENSMUSG00000117958, Gm50334, Scd4, ENSMUSG00000117823, Mir6405, Sema4g, Lzts2, Pprc1, Nfkb2, Wbp1l, Sorcs3,
Sorcs1, AA387883, Gm30381, Smc3, Gm50402, Casp7, Adrb1, B230217O12Rik, 1810007D17Rik, Pnliprp1, Rab11fip2, ENSMUSG00000091378, Sfxn4, Grk5, Acbd7, Bend7, Sephs1, Camk1d, Itih5, Gm37881, Rsu1, Gm13270, Plxdc2, Gm13330, ENSMUSG00000086340,
Gm13344, ENSMUSG00000056329, ENSMUSG00000083777, Gpr158, Gm13327, Myo3a, Pdss1, ENSMUSG00000069136, Abi1, ENSMUSG00000083373, Gm13415, Rnf224, Tprn, Entpd2, C8g, Rabl6, Bmyc, ENSMUSG00000087595, Lhx3, Gpsm1, Gm13568, Agpat2, Snhg7os, Rxra, Mrps2,
ENSMUSG00000048316, Mir219a-2, Mir219b, Sptan1, Dync2i2, Set, Kyat1, ENSMUSG00000075416, Mir3089, ENSMUSG00000085491, Prrx2, Tor1a, Hmcn2, Fibcd1, Lamc3, Gm13442, ENSMUSG00000090157, ENSMUSG00000050592, Prrc2b, Slc25a25, Ak1, Cdk9, Mir2861, Mir3960, Tor2a,
ENSMUSG00000085397, Niban2, Gm13523, ENSMUSG00000085742, ENSMUSG00000085463, Mapkap1, Rab14, Mrrf, Rbm18, ENSMUSG00000085141, Nek6, ENSMUSG00000085201, Rpl35, Ppp6c, Kynu, Lypd6b, Mmadhc, Gm13483, Rbm43, Stam2, Rprm, Nr4a2, Gpd2, ENSMUSG00000054181, Upp2,
Ccdc148, Baz2b, ENSMUSG00000086603, Rbms1, ENSMUSG00000088340, Tank, Gm13565, Csrnp3, Galnt3, Gm28638, Ttc21b, Scn1a, Stk39, Myo3b, Gad1, ENSMUSG00000087789, Dlx1as, Rapgef4, Map3k20, Cdca7, Gpr155, ENSMUSG00000087176, Chn1os3, Chn1, Hoxd13,
Hoxd12, Hoxd8, ENSMUSG00000052371, ENSMUSG00000085015, Hnrnpa3, Gm24574, ENSMUSG00000089015, Fkbp7, Ccdc141, Cerkl, Ctnnd1, Zdhhc5, Ypel4, Serping1, Ube2l6, Aplnr, C1qtnf4, Spi1, Madd, Nr1h3, F2, ENSMUSG00000075036, Mdk, Mir1955, Slc35c1,
Chst1, ENSMUSG00000085976, Prdm11, Trp53i11, Cd82, Mir129-2, Mir129b, ENSMUSG00000075020, Api5, Lrrc4c, Prr5l, Pamr1, Caprin1, Gm24644, Cstf3, Qser1, Eif3m, Wt1, 4930527A07Rik, Elp4, Immp1l, Mpped2, Kif18a, Ccdc34, Nop10,
Emc7, Gm22676, Meis2, ENSMUSG00000103562, ENSMUSG00000086462, ENSMUSG00000084028, Knstrn, Bahd1, ENSMUSG00000084802, Gchfr, Ppp1r14d, Rhov, Gm25857, Tmem87a, Ganc, Zfp106, Ppip5k1, Ckmt1, Pdia3, Catsper2, Sqor, ENSMUSG00000053615, Cops2, Hdc, ENSMUSG00000098024,
Ncaph, Astl, Gm52974, Bub1, Mertk, Zc3h6, Gm10762, Ttl, ENSMUSG00000087151, Chchd5, Gm14029, Slc20a1, Gm56350, ENSMUSG00000085485, Ckap2l, Gm14023, Stk35, Gm28196, Cpxm1, Vps16, Pced1a, Oxt, Dnaaf9, Atrn, ENSMUSG00000085566,
Adra1d, Gm39938, ENSMUSG00000086650, Bmp2, Tmx4, Lamp5, ENSMUSG00000074763, Gm5535, Gm14092, A930019D19Rik, Ralgapa2, Cstdc1, ENSMUSG00000074737, Zfp120, Zfp1004, Zfp1005, Gm28450, Ninl, Nanp, Tcf15, Tbc1d20, 6820408C15Rik, Zcchc3, H13, Mcts2,
Id1, Foxs1, Hck, Asxl1, 2500004C02Rik, Efcab8, Bpifb5, Ahcy, ENSMUSG00000109877, Dynlrb1, Acss2, Trpc4ap, Edem2, Procr, Mmp24os1, Rbm39, Cnbd2, Scand1, Norad, Myl9, Blcap, Tti1, Rprd1b, Snhg17, Slc32a1,
Gm14204, ENSMUSG00000104628, Gm826, Plcg1, Gm14255, Jph2, Serinc3, 0610039K10Rik, Pkig, Rims4, ENSMUSG00000088226, Zfp335, Zfp335os, Eya2, Znfx1, Zfas1, Gm25878, ENSMUSG00000098430, ENSMUSG00000087648, Adnp, Kcng1, Gm14261, Zfp64, 4930529I22Rik, Bcas1os2,
Cbln4, Gm14271, Cass4, ENSMUSG00000087382, Stx16, Nelfcd, Ctsz, Cdh4, Lama5, Ogfr, Slc17a9, Gm14342, Nkain4, Gm14341, Kcnq2, Ppdpf, Srms, Gmeb2, Stmn3, Zbtb46, Prpf6, Gm25879, Sox18, Rgs19, Polr3k,
Hnf4g, Zc2hc1a, ENSMUSG00000102215, Ca3, Ca2, Mir124a-2, Crh, Agtr1b, Gm43344, Tnik, Rpl22l1, ENSMUSG00000103827, Mecom, Mynn, Cldn11, Kcnmb2, Zmat3, Pik3ca, Zfp639, Actl6a, Usp13, ENSMUSG00000098254, Sox2ot, Acad9, Gm11548,
Smim43, Ccna2, Trpc3, Cetn4, Bbs12, Gm43439, Afg2a, Nudt6, Fat4, Intu, Platr4, D3Ertd751e, Sclt1, Slc7a11, Mgarp, Gm38200, Frem2, Supt20, Ccna1, 4931419H13Rik, Mab21l1, Nbea, Commd2, Rnf13, Gm43589,
Igsf10, Mbnl1, P2ry1, B430305J03Rik, Kcnab1, Ptx3, Veph1, Lxn, Trim59, Nmd3, Platr10, Golim4, Pdgfc, Npy2r, ENSMUSG00000102595, Mnd1, Prcc, Nes, Mef2d, Gm3764, ENSMUSG00000092876, Mir9-1, Cct3, Tsacc, ENSMUSG00000096792,
Rab25, Fdps, Hcn3, Muc1, Slc50a1, ENSMUSG00000086389, Cks1b, Kcnn3, Adar, Rab13, Creb3l4, Gatad2b, S100a4, Gm38078, Gm37001, Them4, Snx27, Cgn, Rfx5, Vps72, Mir8099-1, Prune1, Cers2, ENSMUSG00000093424, Arnt,
Mir7014, Mrps21, C920021L13Rik, Ciart, Ca14, H2ac21, H2ac20, Gm15444, ENSMUSG00000106431, H2ac18, Gm20634, ENSMUSG00000105610, H3c13, ENSMUSG00000097539, ENSMUSG00000097041, ENSMUSG00000064796, Terc, ENSMUSG00000087610, Ankrd34a, Pex11b, Gm42957, Fmo5, Gm12485, Gm43463, Gm42938,
Casq2, Vangl1, ENSMUSG00000089916, A230001M10Rik, Ngf, Tspan2, Tspan2os, Dclre1b, Ap4b1, Gm43064, Phtf1, Phtf1os, Gm24223, Wnt2b, Cttnbp2nl, Kcnd3, Kcnd3os, Rap1a, Dennd2d, Kcna3, Kcnc4, Slc6a17, Ahcyl1, ENSMUSG00000105944, Atxn7l2,
Psma5, ENSMUSG00000085102, Sort1, Stxbp3, ENSMUSG00000105509, Gpr88, Rtca, ENSMUSG00000097311, Mir137, ENSMUSG00000093000, ENSMUSG00000104178, Gm43444, Rwdd3, Tlcd4, Abcd3, Gm4610, Fnbp1l, Prss12, ENSMUSG00000105784, Larp7, Zgrf1, Ap1ar, Gm43653, Fam241a, Pla2g12a,
Casp6, Etnppl, Lef1os1, Arhgef38, Tet2, Gm42567, Nfkb1, ENSMUSG00000080330, H2az1, ENSMUSG00000105676, Trmt10a, Gm43723, Tspan5, Pdlim5, Ddah1, 2410004B18Rik, Spata1, Gng5, Adgrl4, ENSMUSG00000105698, Gipc2, ENSMUSG00000097293, Zzz3, Acadm, Lhx8,
Negr1, ENSMUSG00000085084, Zranb2, ENSMUSG00000105834, Ptger3, Lrrc40, Gm43362, Lrrc7, Depdc1a, Lyn, Bpnt2, Ubxn2b, ENSMUSG00000086052, ENSMUSG00000085558, Ccne2, Tmem67, Triqk, Decr1, Ripk2, Parail, Mmp16, Tstd3, Usp45, Pou3f2, ENSMUSG00000107859,
Manea, Epha7, Gm11916, Casp8ap2, Rngtt, Gm11934, Spaca1, Lingo2, Tzmp1, Topors, Tmem215, Dnaja1, Mir207, Bag1, Chmp5, Nfx1, Dcaf12, Ubap1, Arid3c, Il11ra1, ENSMUSG00000096974, Tesk1, Cd72, Arhgef39, Tpm2,
Clta, Rnf38, ENSMUSG00000086211, Zcchc7, Zbtb5, 1700055D18Rik, Fbxo10, Dcaf10, Igfbpl1, Xpa, Anp32b, Trim14, Gm16731, Gm12423, Col15a1, Tex10, Lexis1, Frrs1l, Svep1, Lpar1, Susd1, Hsdl2, Inip, ENSMUSG00000096713, Bspry,
ENSMUSG00000086139, Akna, Tnfsf15, Pappa, Trim32, Cdk5rap2, B230208B08Rik, Nfib, Zdhhc21, Frem1, Gm11414, Adamtsl1, Slc24a2, Focad, Klhl9, Gm26566, Cdkn2a, Tusc1, Plaa, Jun, Hook1, 9530080O11Rik, L1td1, ENSMUSG00000086096, Ube2uos,
Pde4b, BB031773, Mier1, Dnai4, Slc35d1, Fyb2, Plpp3, Usp24, Dhcr24, Ttc22, Pars2, Cyb5rl, Mrpl37, Cdcp2, Tmem59, Tceanc2, Lrrc42, Ift25, Ndc1, Glis1, ENSMUSG00000092723, Lrp8, Lrp8os3, Lrp8os2, Tut4,
Zfyve9, Txndc12, Btf3l4, Kti12, Mir761, Ttc39aos1, Faf1, Bend5, Tal1, Efcab14, Dmbx1, Rad54l, Tspan1, Ipp, Plk3, Rnf220, Eri3, Dmap1, Gm12840, Slc6a9, Ccdc24, Atp6v0b, Ipo13, Hyi, Gm12868,
Zfp691, Svbp, Gm37817, Ppcs, Zmynd12, Foxj3, Frg2f1, Zfp69, Rlf, Mfsd2a, ENSMUSG00000086443, Hpcal4, Nt5c1a, Heyl, Mir6398, Gm37667, ENSMUSG00000084757, Pou3f1, ENSMUSG00000098760, Sf3a3, Maneal, Cdca8, Airim, Rspo1, Gm32371,
Zc3h12a, Trappc3, Ago3, Psmb2, Tfap2e, AU040320, Ncdn, Zmym6, Gjb4, Csmd2, Gm15906, Zbtb8a, Ccdc28b, Spocd1, Col16a1, ENSMUSG00000085517, Serinc2, Pum1, Gm12992, Tmem200b, Gm50475, Ythdf2, Rab42, Snora16a, ENSMUSG00000105911,
Trnau1ap, Sesn2, Gm12981, Atp5if1, Gm12999, Xkr8, Smpdl3b, ENSMUSG00000081647, Fgr, Mir7017, Gpr3, Trnp1, Crybg2, Pdik1l, Mir6403, Maco1, Gale, Luzp1, Cdc42, 1700013G24Rik, Hspg2, Ldlrad2, Alpl, Fam43b, Nbl1,
Igsf21, Padi4, Padi2, Sdhb, Mfap2, Clcnka, ENSMUSG00000086061, Clcnkb, Zbtb17, Spen, Agmat, Efhd2, Gm29367, Pdpn, Vps13d, ENSMUSG00000082195, Zfp984, Gm20707, Miip, Fv1, ENSMUSG00000094320, Fbxo6, Ciroz, Casz1, Lzic,
Nmnat1, Pik3cd, Gm13065, Gm13067, Eno1, Zbtb48, Rpl22, Chd5, A430005L14Rik, Dffb, Cep104, Lrrc47, Trp73os, Trp73, Gm10564, Gabrd, Tmem52, Nadk, Cdk11b, Gm16023, Aurkaip1, Mir200a, Mir200b, AW011738, Fam133b,
Gm43017, Steap2, Steap1, Zfp804b, Dbf4, Slc25a40, Dmtf1, Grm3, Sema3a, Gm26918, Cacna2d1, Sema3c, Gnai1, Pmpcb, Reln, Kmt2e, Snhg26, Hycc1, ENSMUSG00000086769, Chpf2, Mir671, Smarcd3, Rheb, 2900005J15Rik, Galnt11,
ENSMUSG00000054116, Gm43972, ENSMUSG00000105422, Cnpy1, 9530036O11Rik, ENSMUSG00000093875, Ube3c, Dnajb6, ENSMUSG00000053121, Slc35f6, Mir5625, Cenpa, Slc5a6, Atraid, ENSMUSG00000107265, Zfp513, Zfp512, ENSMUSG00000106950, AI839979, Gm43809, Mrpl33, Rbks, Babam2, Fosl2, Gm43312,
Yes1, ENSMUSG00000107277, Spon2, Gm43851, Fam53a, Nelfa, Nat8l, Rnf4, Fam193a, Lrpap1, E130018O15Rik, Hmx1, Cpz, Afap1, 2210406O10Rik, Grpel1, Gm26647, Msx1, Nsg1, Rab28, Gm7854, Cc2d2a, Gm43182, Gm42555, Dhx15,
9230114K14Rik, Ccdc149, Pcdh7, 4932441J04Rik, Rell1, Pgm2, Gm43721, ENSMUSG00000093029, Klf3, ENSMUSG00000106205, ENSMUSG00000097640, Pds5a, Gm43769, 9130230L23Rik, Rbm47, Gm43323, Gm26725, ENSMUSG00000107125, Slc30a9, Bend4, ENSMUSG00000097840, ENSMUSG00000106832, Shisa3, ENSMUSG00000106947, Zar1,
Tec, Slain2, Ociad2, Rasl11b, Lnx1, ENSMUSG00000085657, Gm15985, Cep135, ENSMUSG00000087541, ENSMUSG00000085858, Gm19060, Polr2b, Noa1, Igfbp7, Epha5, Slc4a4, Cox18, Cxcl1, Cxcl2, Btc, Cdkl2, Sowahb, Cnot6l, Antxr2, ENSMUSG00000067101,
Prkg2, Gm17092, Hnrnpd, Tmem150c, Mrps18c, Helq, Gm43511, Cds1, Gbp11, Zfp326, Hfm1, Rpl5, Ccdc18, Tmed5, Dr1, Zfp1007, Zfp932, ENSMUSG00000097863, Gm32996, Galnt9, Mir7026, Gm42778, Srrd, Hps4, ENSMUSG00000105735,
Gm43094, Trpv4, Gm9936, Cit, Tmem233, Gm13838, BC051077, Vsig10, ENSMUSG00000072688, Tbx3, Gm5563, Tbx5, ENSMUSG00000080412, Plbd2, Rita1, Oas1h, Aldh2, Gm42879, Gm43571, Ppp1cc, Vps29, Rad9b, Arpc3, Atp2a2, A930024E05Rik,
Gm43412, Cfap251, Bcl7a, ENSMUSG00000087336, Gm15751, Gm49027, Gm42651, Kntc1, Rsrc2, Ccdc62, Mir7032, Abcb9, Arl6ip4, Mphosph9, Mtrfr, Kmt5a, Tmed2, Ncor2, Gm43752, Tmem132d, Fzd10os, Nipsnap2, Crcp, Tyw1, Galnt17,
Gtf2ird2, Gtf2ird1, Gm42882, Clip2, Abhd11os, Baz1b, Fzd9, Pom121, Rhbdd2, Gm43091, Tmem120a, Ywhag, Upk3bl, Rasa4, Trip6, Slc12a9, Gm43012, Ephb4, Pcolce, Gm36266, ENSMUSG00000029720, Fbxo24, Mepce, Cnpy4, Taf6,
Trappc14, 6330418K02Rik, Gal3st4, Gpc2, Stag3, Gm43720, Zfp157, Pdgfa, 6330403L08Rik, Sun1, Uncx, Tmem184a, Gm16122, ENSMUSG00000105633, ENSMUSG00000105845, Brat1, Sdk1, Wipi2, Slc29a4, Actb, Rnf216, Spdye4b, Rbak, Zfp12, Zfp316,
BC030343, Ints15, Gm42501, Fam220a, Smim10l3, Cyth3, ENSMUSG00000097287, Tecpr1, Gm43267, Arpc1b, Pdap1, Bud31, Rasl11a, Flt3, Gm26597, Gm43460, Gm43156, Mtus2, Ubl3, 2210417A02Rik, Gm42791, 5930430L01Rik, Gm42787, Gm43150, Tex26,
Kl, Rfc3, Gm42642, Vps50, Bet1, Sgce, Peg10, Pon2, Asb4, Dync1i1, 1700019G24Rik, Dlx6os1, ENSMUSG00000098326, Coxfa4, Phf14, Smim30, Mdfic, Met, ENSMUSG00000098567, ENSMUSG00000098874, Cttnbp2, Lsm8, ENSMUSG00000106874, Wnt16, Fam3c,
Ptprz1, Gm22267, Tmem229a, Grm8, Gcc1, Irf5, Smo, Klhdc10, Copg2, ENSMUSG00000085321, Klf14, Mkln1, Mkln1os, Podxl, Gm43154, Bpgm, Tmem140, Stra8, Cnot4, Nup205, Stmp1, Trim24, Svopl, Tmem213, Atp6v0a4,
Ift56, Ubn2, Klrg2, Rab19, Mkrn1, Gm10244, Mrps33, Tmem178b, Gm26833, Agk, Trbv31, Trpv6, Casp2, Zyx, 2010310C07Rik, Tcaf2, Nobox, Zfp777, ENSMUSG00000092928, Krabd3, Gm16630, Gimap9, ENSMUSG00000044867, Hnrnpa2b1, Cbx3,
Evx1, Gm24355, Tril, Fkbp14, Gars1, Mindy4, Pyurf, Nap1l5, Fam13a, Gprin3, Ccser1, ENSMUSG00000097924, Grid2, ENSMUSG00000108242, Qrfprl, Ndnf, Serbp1, Gm42889, ENSMUSG00000105005, Foxi3, Gm44427, Cd8a, Rnf103, Mrpl35, Tmem150a,
Capg, Tgoln1, ENSMUSG00000107440, Ctnna2, Gcfc2, Mrpl53, ENSMUSG00000087578, Mob1a, Ankrd53, 1700124L16Rik, Nagk, Dysf, Cyp26b1, Spr, ENSMUSG00000072950, Emx1, Nat8f4, Tia1, Asprv1, Mxd1, Anxa4, Cfap92, Hmces, Gm44388, Abtb1,
4930512J16Rik, Gm44236, Slc41a3, Gm45828, ENSMUSG00000108574, Fgd5, Rbsn, Adamts9, Slc25a26, Lrig1, Gm5723, Tmf1, Lmod3, Frmd4b, Gpr27, Pdzrn3, Crbn, Setmar, ENSMUSG00000098674, Oxtr, Rad18, Srgap3, Gm44081, Setd5, Gt(ROSA)26Sor,
Jagn1, Il17rc, Prrt3, Brk1, Gm43912, Slc6a11, Vgll4, Syn2, ENSMUSG00000097486, Gm44079, Plxnd1, Gm44103, Alox5, Zfp422, Bms1, Zfp9, Cacna1c, Tuba8, Iqsec3, M6pr, C1rl, Gm15884, Gm20531, Gnb3, P3h3,
Pianp, Acrbp, 4930557K07Rik, Gapdh, Scnn1a, Ano2, Ntf3, Parp11, Gm42738, Tspan11, Tspan9, ENSMUSG00000056771, Fkbp4, Gm10069, Apold1, Gprc5a, Gm34391, Ptpro, Strap, Dera, Mgst1, Plekha5, C2cd5, Etfrf1, Dnai7,
Sspn, Itpr2, Med21, Mansc4, Far2, ENSMUSG00000086777, Caprin2, Gm10203, Gm20553, Cacng7, ENSMUSG00000107620, Cacng8, Gm9567, Rdh13, Gm15494, Brsk1, Kmt5c, Tmem238, Shisa7, Zfp579, Zfp524, Gm44973, Gm45133, U2af2, ENSMUSG00000109080,
Zfp582, Zim1, Gm44863, Zfp418, Gm45498, Zfp551, ENSMUSG00000109594, Zfp110, Zfp128, Zscan22, Chmp2a, Ube2m, Lig1, Zswim9, Nop53, ENSMUSG00000093249, ENSMUSG00000109984, Zc3h4, Arhgap35, Ap2s1, Strn4, Fkrp, Prkd2, Ppp5c, Pglyrp1,
Irf2bp1, Meiosin, Mir330, Gpr4, Ckm, Gm23099, Trappc6a, Bloc1s3, Gemin7, Zfp296, Apoc1, Lncob1, Gm19345, Pvr, ENSMUSG00000090075, Rpl7a-ps8, Zfp180, Zfp94, Lypd11, Atp1a3, Zfp526, Prr19, Lipe, Dmac2, Coq8b,
Gm44641, Sptbn4, ENSMUSG00000087371, Zfp60, Zfp607a, Eid2b, Pak4, Gm44702, Lgals7, Capn12, Spred3, Catsperg1, Dpf1, Zfp260, Cox7a1, Nphs1os, Arhgap33, Psenen, U2af1l4, Gm49396, Cox6b1, Etv2, Gapdhs, Fxyd1, Gm10640,
Wtip, Garre1, Gm12781, Gm12756, Gm45091, Pdcd5, Zfp507, E130304I02Rik, Tshz3, Gm37452, ENSMUSG00000089273, Zfp536, Zfp619, Vstm2b, AI987944, Gm17102, Zfp141, Gm2381, Klk1b10-ps, Klk1b22, 2410002F23Rik, Gm28496, 1700008O03Rik, ENSMUSG00000108322, Mybpc2,
Pold1, Pnkp, Med25, Fuz, Scaf1, Nosip, Prrg2, Tead2, Slc6a21, Ppfia3, Lhb, Dhdh, Ppp1r15a, Gm45564, Fut2b, Ca11, Dbp, Sphk2, Rpl18, Sack1e, ENSMUSG00000109602, Nomo1, Kcnj11, Ptpn5, Nell1,
Luzp2, Gabrg3, Gm9962, Ube3a, Otud7a, 4930554H23Rik, ENSMUSG00000108620, Tars3, Lrrk1, ENSMUSG00000109329, Synm, Gm45102, Gm44688, 1700011C11Rik, AU020206, Klhl25, ENSMUSG00000059146, ENSMUSG00000052629, Det1, Acan, Gm26633, Hapln3, Polg, ENSMUSG00000108599, Gm45168,
Gm45169, Mesp1, Mesp2, Arpin, ENSMUSG00000082954, Unc45a, Gm44967, Ap3b2, Whamm, Homer2, 3110040N11Rik, Gm45845, Gm45016, Btbd1, Tm6sf1, Hdgfl3, Mex3b, Gm10610, Cfap161, Ctxnd1, Fah, Rab38, Ccdc81, Crebzf, Ccdc90b,
Gm15416, Kctd14, Ints4, Lrrc32, Thap12, ENSMUSG00000086477, Gm18943, Gm26705, Arrb1, Xrra1, Spcs2, Lipt2, Ppme1, C2cd3, Plekhb1, Relt, ENSMUSG00000110239, Phox2a, Anapc15, Art1, Gm45527, Trim34a, Trim12c, ENSMUSG00000086414, Dchs1
